Disease: autosomal recessive progressive external ophthalmoplegia 1
Species: Drosophila melanogaster
Database: Alliance of Genome Resources disease annotations
Description: A chronic progressive external ophthalmoplegia that has material basis in homozygous or compound heterozygous mutation in the POLG gene on chromosome 15q26.1.
Identifier: DOID:0111522
Synonyms: PEOB1; progressive external ophthalmoplegia with mitochondrial dna deletions, autosomal recessive 1
Parent terms: is a Progressive External Ophthalmoplegia with Mitochondrial DNA Deletions, Autosomal Recessive
Evidence codes: IEA electronic annotation

Associated genes (1):
- PolG1 (DNA polymerase gamma subunit 1): implicated via orthology, IEA based on POLG (Hsa)
